TP63
Homo sapiens, Harmonizome dataset Pathway Commons Protein-Protein Interactions

tumor protein p63. This gene encodes a member of the p53 family of transcription factors. An animal model, p63 -/- mice, has been useful in defining the role this protein plays in the development and maintenance of stratified epithelial tissues. p63 -/- mice have several developmental defects which include the lack of limbs and other tissues, such as teeth and mammary glands, which develop as a result of interactions between mesenchyme and epithelium. Mutations in this gene are associated with ectodermal dysplasia, and cleft lip/palate syndrome 3 (EEC3); split-hand/foot malformation 4 (SHFM4); ankyloblepharon-ectodermal defects-cleft lip/palate; ADULT syndrome (acro-dermato-ungual-lacrimal-tooth); limb-mammary syndrome; Rap-Hodgkin syndrome (RHS); and orofacial cleft 8. Both alternative splicing and the use of alternative promoters results in multiple transcript variants encoding different proteins. Many transcripts encoding different proteins have been reported but the biological validity and the full-length nature of these variants have not been determined. [provided by RefSeq, Jul 2008] (NCBI Entrez Gene Database, 8626)

Link: http://www.ncbi.nlm.nih.gov/gene/8626
Set type: interacting protein
Association: protein-protein associations from low-throughput or high-throughput protein-protein interaction data
Measurement: association by data aggregation

Genes (163):
ADH5, S1PR5, FUS, YAP1, RPLP0, A2M, PRKAA1, RELA, NIPSNAP3A, VCP, TP53BP2, HNRNPAB, UBE2I, PRKAG1, PRKAB2, IGBP1, CABLES1, MDM4, TP53, CAD, SFN, WWP1, SLC35A3, ATM, BAG6,
CDT1, CENPE, HSP90AB1, CARM1, ITIH4, SMAD3, RCHY1, RPL3, BRCA1, SIRT1, MAPK13, SNRPA, HIPK2, CEBPB, NONO, UPF2, CCNC, PRKAA2, MTHFSD, RPL12, UBC, MYL9, JPH1, PPP2CB, IKBKB,
EP300, HNRNPL, STK11, ETV4, PML, H1-3, HMGB1, CPSF6, DDX23, EEF1A1, SEC24C, MYL11, PPP1R13B, TGFBR1, FBXW11, SAFB, ABL1, HNRNPCL1, PIWIL1, NQO1, DNAJB6, PIK3CG, RACK1, UBE4B, HTT,
KRT5, WWOX, RPL24, GCGR, PIK3C3, NPRL3, EMX1, TRMT11, ASPM, NFKB1, KRT6C, SCAF4, BTRC, HPX, CCT8, AGBL2, PPP2R5A, FBXW7, DRC4, TTK, RPS6KB1, HNRNPR, PSMD2, GOLGA4, PLS3,
ORM1, SATB2, N4BP2, FAS, WRN, DAXX, HP, ZBTB4, DHX9, ATP5F1A, TUBA1C, CHEK2, MAPK14, PPP1R13L, BECN1, STXBP4, UVRAG, DAB2IP, SYNCRIP, ATR, PIK3R4, FLNC, RPL13A, TP73, MDM2,
MYL12A, PRKAB1, AGO2, ITCH, MAP1A, HSPA5, PPP2CA, AGO1, RNF38, COPS6, NFYA, SERPINF1, WT1, PINX1, SMAD2, IGF2BP1, SMARCD2, CDKN2A, DPH1, ZNF676, MAPK12, PLK1, RPSA, BRD8, ATG14,
FASN, HNRNPA3, MAPK11, CDK2, SACS, PIN1, UACA, HNRNPK, CHUK, GRB2, SUMO1, RPS27A, TRAPPC11
